Set: Fatty Acids
Species: Homo sapiens
Database: Enrichr library PhenGenI Association 2021
Set type: genes mapped to variants associated with a trait
Resource: https://www.ncbi.nlm.nih.gov/gap/phegeni

Genes (68):
ADCYAP1R1 APOC2 APOC4 APOC4-APOC2 C1QL2 CCSER1 CD83 CDH11 CERS4 CRCT1 CTNND2 DNM3 DNMT3AP1 DOCK7 ELOVL2 FADS1 FADS2 FEN1 GRIA1 GRIK2 HNF1A-AS1 HSPA13 IL1R1 KCNIP4 LCA5
LINC00470 LINC01108 LOC101927421 LOC102724541 LOC146513 LPCAT3 LVRN MAPRE1P2 MEIS1-AS2 METTL4 MIR1469 MRPS17P7 MYRF NEUROD6 NPEPPS PA2G4P2 PAQR9 PCDH7 PGAM1P12 PHB2 PLOD2 PLSCR4 PPARA R3HDM2P2 RAB7B
RPL21P59 RPL31P35 RPL36AP5 RPL8P3 RPS15AP34 RPS15P6 RSL24D1P11 SAMSN1 SEC14L1 SEC61G SH3BGRL2 SLC26A9 SPTLC3 STEAP3 TRIM58 UBR2 ZNF516 ZPR1
